GO term: neurofilament
Species: Rattus norvegicus
Database: Gene Ontology annotations
Description: A type of intermediate filament found in the core of neuronal axons. Neurofilaments are heteropolymers composed of three type IV polypeptides: NF-L, NF-M, and NF-H (for low, middle, and high molecular weight). Neurofilaments are responsible for the radial growth of an axon and determine axonal diameter.
Identifier: GO:0005883
Synonyms: type IV intermediate filament
Parent terms: is a intermediate filament; part of cytoplasm
Aspect: cellular component
Evidence codes: IBA biological aspect of ancestor; IDA direct assay; IEA electronic annotation; ISO sequence orthology; ISS sequence or structural similarity; NAS non-traceable author statement

Genes annotated directly (9):
- Shank2 (SH3 and multiple ankyrin repeat domains 2): colocalizes with, ISS | located in, ISO
- Dlgap2 (DLG associated protein 2): located in, NAS PMID:9286858
- Pcp4 (Purkinje cell protein 4): located in, IDA PMID:10556647
- Nefm (neurofilament medium chain): located in, IDA PMID:7721944; ISO
- Htr2a (5-hydroxytryptamine receptor 2A): located in, IDA PMID:19362128
- Nefl (neurofilament light chain): located in, IDA PMID:7721944; IEA; ISO
- Nrp1 (neuropilin 1): located in, IEA; ISO
- Nefh (neurofilament heavy chain): is active in, IBA | located in, ISO
- Dmd (dystrophin): located in, IDA PMID:11326752

Genes annotated directly: located in, ISO (5):
Cldn11, Dyrk1a, Ina, Ldlrap1, Prph
